Viral_Fan05_44genes
Homo sapiens, GeneSigDB

Figure 5. Viral status of three primary patient samples can be predicted with the 45 gene probes generated from supervised clustering. Hierarchical clustering of nine cell lines and three primary patient samples was based on 45 gene probes.

Tissue: Viral
Study organism: Human
Platform: affy_U133A
Source paper: PMID 15613351, Figure51

Genes (7):
- PAWR (pro-apoptotic WT1 regulator)
- DEF6 (DEF6 guanine nucleotide exchange factor)
- PON2 (paraoxonase 2)
- GALNT3 (polypeptide N-acetylgalactosaminyltransferase 3)
- ARF5 (ARF GTPase 5)
- TPM1 (tropomyosin 1)
- TRIM22 (tripartite motif containing 22)
